tRNA 3'-terminal CCA addition
Homo sapiens, Gene Ontology annotations

Post-transcriptional addition of the terminal 3' CCA sequence to a tRNA which does not encode this sequence within the primary transcript. CCA addition proceeds by the sequential addition of CTP, CTP, and then ATP to the 3' end of the tRNA, yielding a diphosphate with each nucleotide addition.

Identifier: GO:0001680
Parent terms: is a tRNA 3'-end processing
Aspect: biological process
Evidence codes: IBA biological aspect of ancestor; IDA direct assay; IEA electronic annotation

Genes annotated directly (3):
- HSD17B10 (hydroxysteroid 17-beta dehydrogenase 10): involved in, IDA PMID:38824131
- TRNT1 (tRNA nucleotidyl transferase 1): involved in, IDA PMID:25193871; IDA PMID:25652405; IDA PMID:29454993; IDA PMID:30959222; 6 more
- TRMT10C (tRNA methyltransferase 10C, mitochondrial RNase P subunit): involved in, IDA PMID:38824131

Complexes and other annotated entities (1):
- Mitochondrial CCA tRNA nucleotidyltransferase 1 complex: involved in, IDA PMID:38824131
